# LINC01397

Organism: Homo sapiens
Source: Enrichr library lncHUB lncRNA Co-Expression
Set type: genes whose expression correlates most with the named gene across public RNA-seq samples
Resource: https://amp.pharm.mssm.edu/lnchub/

Genes (100):
ADCY2 ADGRL3 ALX3 APBA2 ATP1B2 BAALC BEND6 C1orf216 C3orf70 CACNG7 CERS1 CLIP3 CNN3 CNRIP1 CTNND2 CYLC2 DCLK2 DENND5A DNAJC18 DPYSL2 DPYSL3 DTNA FEZ1 FMN2 GALNT15
GDF1 GDI1 GFAP GNA12 GOLGA6C GPM6A GPM6B GSG1L HEPACAM HEPN1 INKA2 IQCJ-SCHIP1 JAM2 LLGL1 MAGED4 MAGED4B MAP4 MTSS2 NCAM1 NIM1K NLGN2 NTRK3 OR4K2 OR5W2 OR9Q1
PCDHGA1 PCDHGA10 PCDHGA11 PCDHGA12 PCDHGA2 PCDHGA3 PCDHGA4 PCDHGA5 PCDHGA6 PCDHGA7 PCDHGA8 PCDHGA9 PCDHGB1 PCDHGB2 PCDHGB3 PCDHGB4 PCDHGB5 PCDHGB6 PCDHGB7 PCDHGC3 PCDHGC4 PCDHGC5 PHLPP1 PLXNA4 PMP2
POU3F2 PPP2R2B PROP1 PSRC1 QKI RFTN2 RFX4 RGMA SCHIP1 SCRG1 SEPTIN7 SLC35G3 SLC35G4 SNN SYT11 TAAR5 TMEM225 TRIM9 TTYH1 TUBA1A TUBB2B UBL4B ZCCHC18 ZNF843 ZNF853
